Vocal_fold
Homo sapiens, Enrichr library Jensen TISSUES

Set type: genes or proteins expressed in a tissue or cell type
Resource: http://tissues.jensenlab.org/

Genes (26):
- FRYL (FRY like transcription coactivator)
- TEF (TEF transcription factor, PAR bZIP family member)
- MOCS2 (molybdenum cofactor synthesis 2)
- DCN (decorin)
- TRPV4 (transient receptor potential cation channel subfamily V member 4)
- TG (thyroglobulin)
- FGF2 (fibroblast growth factor 2)
- IZUMO2 (IZUMO family member 2)
- MATR3 (matrin 3)
- PTH (parathyroid hormone)
- LVRN (laeverin)
- MTMR2 (myotubularin related protein 2)
- RIMS3 (regulating synaptic membrane exocytosis 3)
- NCBP3 (nuclear cap binding subunit 3)
- HAS2 (hyaluronan synthase 2)
- VCP (valosin containing protein)
- CCDC30 (coiled-coil domain containing 30)
- MEOX2 (mesenchyme homeobox 2)
- ELN (elastin)
- HGF (hepatocyte growth factor)
- HYAL3 (hyaluronidase 3)
- KANTR (KANTR integral membrane protein)
- SIRPA (signal regulatory protein alpha)
- KIF1B (kinesin family member 1B)
- GDAP1 (ganglioside induced differentiation associated protein 1)
- FMOD (fibromodulin)
